Organism: Homo sapiens
Source: Enrichr library Rummagene signatures
Set type: gene sets mined from supplementary tables of open-access papers
Resource: https://rummagene.com/

Labelled up (23):
- HILPDA (hypoxia inducible lipid droplet associated)
- SEMA5B (semaphorin 5B)
- TYROBP (transmembrane immune signaling adaptor TYROBP)
- PFKP (phosphofructokinase, platelet)
- TMSB10 (thymosin beta 10)
- MS4A7 (membrane spanning 4-domains A7)
- VIM (vimentin)
- HK2 (hexokinase 2)
- SLC15A4 (solute carrier family 15 member 4)
- SPAG4 (sperm associated antigen 4)
- IKBIP (IKBKB interacting protein)
- CXCR4 (C-X-C motif chemokine receptor 4)
- ANGPTL4 (angiopoietin like 4)
- ENO2 (enolase 2)
- CDCA2 (cell division cycle associated 2)
- POFUT4 (protein O-fucosyltransferase 4)
- COXFA4L2 (cytochrome c oxidase hypoxia associated subunit FA4L2)
- PAG1 (phosphoprotein membrane anchor with glycosphingolipid microdomains 1)
- RNF145 (ring finger protein 145)
- PRDX4 (peroxiredoxin 4)
- EGLN3 (egl-9 family hypoxia inducible factor 3)
- NNMT (nicotinamide N-methyltransferase)
- RNF149 (ring finger protein 149)

Gene set: PMC3967067-13277 2013 Article 1344.nxml--Up
Study: PMC3967067
